# (S)-alpha-methylhistamine

Organism: Homo sapiens
Source: Probes & Drugs

Targets (5):
- HRH3 (histamine receptor H3): agonist; biochemical pActivity 7.6; cellular pActivity 7.16
- HRH4 (histamine receptor H4): agonist; biochemical pActivity 5.5; cellular pActivity 5.15
- CYP1A2 (cytochrome P450 family 1 subfamily A member 2): biochemical pActivity 4.4
- THPO (thrombopoietin): biochemical pActivity 5.0
- NFKB1 (nuclear factor kappa B subunit 1): biochemical pActivity 4.9
